# peri-implant disease

Organism: Rattus norvegicus
Source: Alliance of Genome Resources disease annotations
Evidence codes: IEP expression pattern

A periodontal disease affecting the structures surrounding and supporting dental implants.

Associated genes (2):
- Sod3 (superoxide dismutase 3): marker, IEP PMID:31714656
- Lbp (lipopolysaccharide binding protein): marker, IEP PMID:31714656

Further genes annotated to more specific terms (4):
Ccr2, Ccl12, Ccl2, Brinp3

Identifier: DOID:0070768
Parent terms: is a periodontal disease
Child terms with annotated genes: peri-implantitis (4)
